# Spectrin alpha chain, SH3 domain

Organism: Homo sapiens
Source: Harmonizome dataset InterPro Predicted Protein Domain Annotations
Set type: protein domain
Association: protein-protein domain associations by sequence similarity to domain signatures
Measurement: association by computational motif search

Genes (8):
TP53BP2 BCAR1 SH3GL2 PSTPIP1 SPTA1 SPTAN1 MNMIP1 STAC

Link: https://www.ebi.ac.uk/interpro/entry/IPR013315
